GO term: positive regulation of mitochondrial membrane potential
Species: Sus scrofa
Database: Gene Ontology annotations
Description: Any process that activates or increases the frequency, rate or extent of establishment or extent of a mitochondrial membrane potential, the electric potential existing across any mitochondrial membrane arising from charges in the membrane itself and from the charges present in the media on either side of the membrane.
Identifier: GO:0010918
Synonyms: elevation of mitochondrial membrane potential
Parent terms: is a positive regulation of membrane potential; is a regulation of mitochondrial membrane potential
Aspect: biological process
Evidence codes: IEA electronic annotation

Genes annotated directly (1):
- VCP (valosin containing protein): involved in, IEA
